Organism: Homo sapiens
Source: ChEA3 tissue library, cervix
Content: genes co-expressed with the factor in samples of this tissue

Co-expressed genes (300):
ANKS4B, FKBP9P1, NIFKP4, RP4-569D19.5, MS4A10, SLC26A4, RP11-349N19.2, RP5-928E24.4, CD3G, BTBD7P1, ADAM5, RP11-266L9.1, RP11-451G4.2, HTATSF1P1, MYO3B, PPIL6, LIN52, RP11-154D6.2, RPS3AP46, IPO8P1, FAM124A, DPP6, GDF5, SLC35G5, GCM1,
CACNA1D, RHD, AC013470.6, CACNA1E, AC008686.1, AC083899.1, LRRC4C, DOK2, SLC25A48, KLHDC1, RP11-350G24.2, SHOX, NKX3-1, PIGX, MIR9-1HG, ENPP1, ZNF333, SPATA4, SIX3, RP11-638L3.4, CT45A9, OR2A2, RNF5P1, KRT18P36, DNAJB5P1,
RND1, CT45A8, PDE11A, RP11-788M5.3, HABP2, RPS2P45, ATP5MC2P4, USP27X, ZNF683, MYADML, ADRB1, BCLAF1P2, CT55, RAB12, HMGN1P16, GRIA4, RP1-203P18.1, LLNLF-187D8.1, GAPDHP68, FOXJ1, GPM6B, CBX3P9, SERAC1, RPSAP6, AC091493.1,
ZNF688, HMGB3P24, PDILT, TRIM67, KLK7, RP11-820K3.2, ICA1L, NOVA2, ZSCAN4, RP11-1021N1.1, IRX2, PPARA, GPR35, KLHL30, CELF5, RP11-475E11.9, ZNF385D, CELF4, ATP8A2, KCNMB4, CTD-2062F14.2, ITPRIPL1, GNRHR2P1, PAX5, OPRK1,
F8A2, LYPD4, MTX1LP, DAW1, TBR1, AFMID, PAK5, DCLRE1C, ZNF284, RSPH10B2, USF1, RPL7AP66, AC005086.2, OR8B7P, ZNF280B, MED15P9, PSG2, ELAVL3, GPLD1, HMGN1P14, WBP2NL, ITGAD, GLRA1, PPIAL4G, MOGAT3,
GLDN, ZNF66, TPI1P1, AC000367.1, UBTFL11, ASPRV1, ASGR1, NOVA1, AICDA, KLK2, AMER3, ANKRD13D, ABC7-42418200C9.1, DPF3, TRPM8, FBXL17, GNG3, ZNF483, RP5-994D16.11, HEPACAM, ZNF286B, EMCN, ARHGAP44, LRRC19, RND2,
RP11-325O24.5, CPEB1, CEBPZOS, CTD-2521M24.13, CDKL1, SARDH, U2AF1L4, ZSWIM1, ABC13-48559800H2.1, CACNA1A, ZNF792, KCNT1, CRPPA, FAM234B, FAM76A, LRRC37A, ADAMTS18, RIMKLBP1, ZNF570, POU2F3, TSPOAP1, BROX, CNKSR2, RP11-354K4.1, FGF8,
IL1RAPL1, NUDT4B, NUDT4P2, CNDP1, MIGA1, AC004386.4, TCEANC, SHROOM1, SLC22A2, DAPL1, SYCE1L, IL12RB1, MEMO1, CALHM1, RP1-34L19.1, RSRC1, SHANK1, CDH7, ZC2HC1C, STK31, GNPTAB, AC002310.17, RNF122, CCNDBP1, RP11-483G21.3,
C9orf78, BTN3A2, SRGAP2B, KB-1980E6.2, RP11-362F19.2, RBFOX3, FAM110D, SLC41A2, SPMIP5, HNF1B, BAG4, SCRG1, RP11-484L7.1, RP11-29H23.5, CNR2, MS4A4E, SLC36A3, AC074141.3, LMO3, CCL26, COMP, SYCP3, CTD-3105H18.18, UNGP1, CTD-2165H16.3,
RP11-717K11.2, SLC60A2P1, RIPPLY3, GBP1P1, SCUBE1, DLX6, DNAH2, MORN3, STAG2, C16orf54, SLC29A4, PTGIR, KBTBD7, TLCD2, KLHL34, GSDMA, ICAM2, CDH4, NEK5, TEDDM1, RP11-24B13.2, TIPE1, FOXB1, VRK3, MUC17,
GPR83, BCL10, PPM1N, PMF1-BGLAP, PARD6B, FOXP2, RBM43, MMACHC, EMX2, KLLN, AP1M1, SFI1, TRIM72, PCDH9, SLC15A1, RP11-288C17.1, RP11-628J14.1, MSX1, PCDHGB6, MIXL1, PRR15L, DPPA4, PODNL1, CCNC, SLC18A1,
NANOG, MARVELD2, KLHL33, POPDC2, CRB1, ODAD3, GSG1L, AP005901.1, STRIP2, NTNG2, TPSB2, ME2, ZNF414, HIF3A, FGD5P1, SYT14, RBM23, CTC1, CABYR, CNGB1, RP11-93O17.2, DHRS1, RP11-345J4.3, MIX23, AC006509.7

Transcription factor: NEUROD1 (neuronal differentiation 1)
